Organism: Mus musculus
Source: miEAA, GO Annotations indirect mature

microRNAs (7):
mmu-miR-1969, mmu-miR-19a-3p, mmu-miR-19b-3p, mmu-miR-34b-5p, mmu-miR-425-5p, mmu-miR-466l-3p, mmu-miR-543-3p

microRNA set: positive regulation of membrane tubulation (GO:1903527)
